glycerophospholipase activity
Mus musculus, Gene Ontology annotations

Catalysis of the hydrolysis of a glycerophospholipid.

Identifier: GO:0004620
Synonyms: glycerophospholipid hydrolase activity
Parent terms: is a phospholipase activity
Child terms with annotated genes: A2-type glycerophospholipase activity (33); C-type glycerophospholipase activity (25); D-type glycerophospholipase activity (9); B-type glycerophospholipase activity (1); A1-type glycerophospholipase activity (35)
Aspect: molecular function
Evidence codes: IBA biological aspect of ancestor; IDA direct assay; IEA electronic annotation; IMP mutant phenotype; ISO sequence orthology; ISS sequence or structural similarity

Genes annotated directly (14):
- Pnliprp2 (pancreatic lipase-related protein 2): enables, ISS; ISO
- Liph (lipase H): enables, IBA; IEA; ISO
- Pla2g3 (phospholipase A2, group III): enables, IDA (occurs in colon) PMID:28947740
- Lypla1 (lysophospholipase 1): enables, ISS; IEA; ISO
- Plaat3 (phospholipase A and acyltransferase 3): enables, IDA PMID:33854238
- Abhd16a (abhydrolase domain containing 16A): enables, IDA PMID:25580854; IBA
- Plaat1 (phospholipase A and acyltransferase 1): enables, IDA PMID:21880860; IDA PMID:22134920; ISO
- Lipg (lipase G, endothelial type): enables, IDA PMID:23918928; IEA; ISO
- Abhd12 (abhydrolase domain containing 12): enables, IEA; ISO
- Pla2g10 (phospholipase A2, group X): enables, IMP PMID:20844270; IMP PMID:26828067
- Lipi (lipase I): enables, IBA; IEA; ISO
- Napepld (N-acyl phosphatidylethanolamine phospholipase D): enables, ISO
- Abhd6 (abhydrolase domain containing 6): enables, IDA PMID:24095738
- Gdpd5 (glycerophosphodiester phosphodiesterase domain containing 5): enables, IDA (has input Reck; part of negative regulation of amyloid precursor protein biosynthetic process) PMID:33731436; IEA; ISO

Genes annotated directly: enables, IEA (10):
Pnpla8, Pla2g4a, Pla2g4c, Plb1, Plbd1, Pla2g4e, Pla2g4d, Plbd2, Pla2g4f, Pla2g4b

Genes annotated directly: enables, IBA (7):
Pitpnm3 Abhd16b Abhd8 Abhd5 Ddhd2 Sec23ip Ddhd1

Further genes annotated to more specific terms (68):
- Abhd12b (abhydrolase domain containing 12B)
- Abhd3 (abhydrolase domain containing 3)
- Abhd4 (abhydrolase domain containing 4)
- Aspg (asparaginase)
- Ccl5 (C-C motif chemokine ligand 5)
- Ccr1 (C-C motif chemokine receptor 1)
- Ccr1l1 (C-C motif chemokine receptor 1 like 1)
- Cel (carboxyl ester lipase)
- Enpp2 (ectonucleotide pyrophosphatase/phosphodiesterase 2)
- Gde1 (glycerophosphodiester phosphodiesterase 1)
- Gdpd1 (glycerophosphodiester phosphodiesterase domain containing 1)
- Gdpd2 (glycerophosphodiester phosphodiesterase domain containing 2)
- Gdpd3 (glycerophosphodiester phosphodiesterase domain containing 3)
- Gdpd4 (glycerophosphodiester phosphodiesterase domain containing 4)
- Gpld1 (glycosylphosphatidylinositol specific phospholipase D1)
- Hmox1 (heme oxygenase 1)
- Lcat (lecithin cholesterol acyltransferase)
- Lipc (lipase C, hepatic type)
- Lpl (lipoprotein lipase)
- Lypla2 (lysophospholipase 2)
- Oc90 (otoconin 90)
- Pgap6 (post-glycosylphosphatidylinositol attachment to proteins 6)
- Phospho1 (phosphatase, orphan 1)
- Pla1a (phospholipase A1 member A)
- Pla2g12a (phospholipase A2, group XIIA)
- Pla2g12b (phospholipase A2, group XIIB)
- Pla2g15 (phospholipase A2, group XV)
- Pla2g1b (phospholipase A2, group IB, pancreas)
- Pla2g2c (phospholipase A2, group IIC)
- Pla2g2d (phospholipase A2, group IID)
- Pla2g2e (phospholipase A2, group IIE)
- Pla2g2f (phospholipase A2, group IIF)
- Pla2g5 (phospholipase A2, group V)
- Pla2g6 (phospholipase A2, group VI)
- Pla2g7 (phospholipase A2, group VII (platelet-activating factor acetylhydrolase, plasma))
- Plaat5 (phospholipase A and acyltransferase 5)
- Plcb1 (phospholipase C, beta 1)
- Plcb2 (phospholipase C, beta 2)
- Plcb3 (phospholipase C, beta 3)
- Plcb4 (phospholipase C, beta 4)
- Plcd1 (phospholipase C, delta 1)
- Plcd3 (phospholipase C, delta 3)
- Plcd4 (phospholipase C, delta 4)
- Plce1 (phospholipase C, epsilon 1)
- Plcg1 (phospholipase C, gamma 1)
- Plcg2 (phospholipase C, gamma 2)
- Plch1 (phospholipase C, eta 1)
- Plch2 (phospholipase C, eta 2)
- Plcl1 (phospholipase C-like 1)
- Plcl2 (phospholipase C-like 2)
- Plcz1 (phospholipase C, zeta 1)
- Pld1 (phospholipase D1)
- Pld2 (phospholipase D2)
- Pld3 (phospholipase D family member 3)
- Pld4 (phospholipase D family member 4)
- Pld6 (phospholipase D family member 6)
- Pnlip (pancreatic lipase)
- Pnliprp1 (pancreatic lipase related protein 1)
- Pnpla2 (patatin-like phospholipase domain containing 2)
- Pnpla3 (patatin-like phospholipase domain containing 3)
- Pnpla6 (patatin-like phospholipase domain containing 6)
- Pnpla7 (patatin-like phospholipase domain containing 7)
- Prdx6 (peroxiredoxin 6)
- Prdx6b (peroxiredoxin 6B)
- Proca1 (protein interacting with cyclin A1)
- Sgms1 (sphingomyelin synthase 1)
- Sgms2 (sphingomyelin synthase 2)
- Smpd1 (sphingomyelin phosphodiesterase 1, acid lysosomal)
